Organism: Gallus gallus
Source: Gene Ontology annotations
Aspect: biological process
Evidence codes: IEA electronic annotation

Genes annotated directly (1):
- LGALS8 (galectin 8): involved in, IEA

GO term: lymphatic endothelial cell migration
The orderly movement of a lymphatic endothelial cell from one site to another in the wall of a lymphatic vessel.
Identifier: GO:1904977
Parent terms: is a endothelial cell migration; part of lymph vessel morphogenesis
